Organism: Homo sapiens
Source: Enrichr library Orphanet Augmented 2021
Set type: genes associated with a disease
Resource: http://www.orphadata.org/

Genes (101):
- GNS (glucosamine (N-acetyl)-6-sulfatase)
- MFSD12 (major facilitator superfamily domain containing 12)
- PLOD3 (procollagen-lysine,2-oxoglutarate 5-dioxygenase 3)
- DDOST (dolichyl-diphosphooligosaccharide--protein glycosyltransferase non-catalytic subunit)
- SLC10A3 (solute carrier family 10 member 3)
- HS1BP3 (HCLS1 binding protein 3)
- PLOD1 (procollagen-lysine,2-oxoglutarate 5-dioxygenase 1)
- SCAMP3 (secretory carrier membrane protein 3)
- GRINA (glutamate ionotropic receptor NMDA type subunit associated protein 1)
- PSAP (prosaposin)
- ELOVL1 (ELOVL fatty acid elongase 1)
- EDEM2 (ER degradation enhancing alpha-mannosidase like protein 2)
- TMED9 (transmembrane p24 trafficking protein 9)
- PI4KB (phosphatidylinositol 4-kinase beta)
- PLA2G15 (phospholipase A2 group XV)
- ACP2 (acid phosphatase 2, lysosomal)
- YIPF3 (Yip1 domain family member 3)
- ABHD12 (abhydrolase domain containing 12, lysophospholipase)
- LAMP1 (lysosome associated membrane protein 1)
- RABGGTA (Rab geranylgeranyltransferase subunit alpha)
- JOSD2 (Josephin domain containing 2)
- PIGT (phosphatidylinositol glycan anchor biosynthesis class T)
- CHPF2 (chondroitin polymerizing factor 2)
- TBC1D2 (TBC1 domain family member 2)
- TOR1B (torsin family 1 member B)
- QSOX1 (quiescin sulfhydryl oxidase 1)
- RAB5C (RAB5C, member RAS oncogene family)
- CTNS (cystinosin, lysosomal cystine transporter)
- NAGLU (N-acetyl-alpha-glucosaminidase)
- MTX1 (metaxin 1)
- GPR108 (G protein-coupled receptor 108)
- HEXB (hexosaminidase subunit beta)
- TEX261 (testis expressed 261)
- TMEM109 (transmembrane protein 109)
- NEU1 (neuraminidase 1)
- PPIB (peptidylprolyl isomerase B)
- ANXA5 (annexin A5)
- P4HB (prolyl 4-hydroxylase subunit beta)
- NUCB1 (nucleobindin 1)
- MAN1B1 (mannosidase alpha class 1B member 1)
- SCAMP2 (secretory carrier membrane protein 2)
- SDSL (serine dehydratase like)
- RNPEP (arginyl aminopeptidase)
- COPG1 (coat protein complex I subunit gamma 1)
- SMPD1 (sphingomyelin phosphodiesterase 1)
- MPDU1 (mannose-P-dolichol utilization defect 1)
- LMF2 (lipase maturation factor 2)
- SIL1 (SIL1 nucleotide exchange factor)
- SUMF2 (sulfatase modifying factor 2)
- SLC61A1 (solute carrier family 61 member 1)
- GLMP (glycosylated lysosomal membrane protein)
- RPN1 (ribophorin I)
- GMPPA (GDP-mannose pyrophosphorylase A)
- COLGALT1 (collagen beta(1-O)galactosyltransferase 1)
- TNFRSF1A (TNF receptor superfamily member 1A)
- RAB1B (RAB1B, member RAS oncogene family)
- ATP6V0D1 (ATPase H+ transporting V0 subunit d1)
- HM13 (histocompatibility minor 13)
- TMEM115 (transmembrane protein 115)
- SLC35C1 (solute carrier family 35 member C1)
- CTSA (cathepsin A)
- SLC52A2 (solute carrier family 52 member 2)
- SNX17 (sorting nexin 17)
- TICAM1 (TIR domain containing adaptor molecule 1)
- TMEM214 (transmembrane protein 214)
- COPS7A (COP9 signalosome subunit 7A)
- DOLK (dolichol kinase)
- ABCD1 (ATP binding cassette subfamily D member 1)
- CANT1 (calcium activated nucleotidase 1)
- TEX264 (testis expressed 264, ER-phagy receptor)
- GBA1 (glucosylceramidase beta 1)
- STX4 (syntaxin 4)
- GPAA1 (glycosylphosphatidylinositol anchor attachment 1)
- APH1A (aph-1A gamma-secretase subunit)
- CTSD (cathepsin D)
- GALNS (galactosamine (N-acetyl)-6-sulfatase)
- SLC38A10 (solute carrier family 38 member 10)
- GRN (granulin precursor)
- BCAP31 (B cell receptor associated protein 31)
- MCOLN1 (mucolipin TRP cation channel 1)
- GLB1 (galactosidase beta 1)
- TMEM179B (transmembrane protein 179B)
- LMAN2 (lectin, mannose binding 2)
- G6PD (glucose-6-phosphate dehydrogenase)
- SLC35B2 (solute carrier family 35 member B2)
- SQSTM1 (sequestosome 1)
- OS9 (OS9 endoplasmic reticulum lectin)
- DNASE2 (deoxyribonuclease 2, lysosomal)
- SEC61A1 (SEC61 translocon subunit alpha 1)
- RNASEK (ribonuclease K)
- MTX1LP (metaxin 1 like, pseudogene)
- CD63 (CD63 molecule)
- SLC39A13 (solute carrier family 39 member 13)
- ATP6AP1 (ATPase H+ transporting accessory protein 1)
- LRP10 (LDL receptor related protein 10)
- TPRA1 (transmembrane protein adipocyte associated 1)
- NCSTN (nicastrin)
- ADAM15 (ADAM metallopeptidase domain 15)
- SLC4A2 (solute carrier family 4 member 2)
- MYDGF (myeloid derived growth factor)
- S100A11 (S100 calcium binding protein A11)

Gene set: Gaucher disease type 2 ORPHA:77260
